Rice dwarf virus (isolate O): curated Gene Ontology annotations
Source: UniProt-GOA
Evidence codes: EXP inferred from experiment; ISS sequence or structural similarity

molecular adaptor activity (molecular function, GO:0060090)
- P22473 (Protein P7): enables, EXP PMID:14527391

host cell cytoplasm (cellular component, GO:0030430)
- P17379 (Outer capsid protein P8): located in, ISS

host cell cytoplasmic vesicle (cellular component, GO:0044161)
- P17379: located in, ISS

symbiont entry into host cell (biological process, GO:0046718)
- P17379: involved in, ISS
